IRF4 (Homo sapiens): relations recorded in MSigDB transcription factor motif sets

IRF4 has its expression controlled by FOXF2; FOXJ1; FOXO3; FOXO4; STAT5A; STAT5B; ZHX2.